Organism: Xenopus laevis
Source: Alliance of Genome Resources disease annotations
Evidence codes: IEA electronic annotation

Associated genes (1):
- otogl.L (otogelin ike L homeolog): implicated via orthology, IEA based on OTOGL (Hsa)

Disease: autosomal recessive nonsyndromic deafness 84B
An autosomal recessive nonsyndromic deafness that has material basis in mutation in the OTOGL gene on chromosome 12q21.
Identifier: DOID:0110530
Synonyms: autosomal recessive deafness 84B; AUTOSOMAL RECESSIVE NONSYNDROMIC HEARING LOSS 84B; DFNB84B; OTOGL-related condition; OTOGL-RELATED DISORDERS
Parent terms: is a autosomal recessive nonsyndromic deafness
